OTUB1 (Homo sapiens): relations recorded in curated interaction databases

OTUB1 interacts with A2M (IntAct) [PMID 32814053]; AARS1 (IntAct) [PMID 26752685]; ABCF1 (IntAct/BioGRID) [PMID 26752685]; ABCF2 (IntAct/BioGRID) [PMID 26752685]; ACAT1 (IntAct) [PMID 26752685]; ACAT2 (IntAct) [PMID 26752685]; ACLY (IntAct/BioGRID) [PMID 26752685, 35831314]; ACOT7 (IntAct) [PMID 26752685]; ACTB (BioGRID) [PMID 16364312]; ACVR1 (BioGRID) [PMID 25872870]; ACVR1B (BioGRID) [PMID 25872870]; ADSL (IntAct/BioGRID) [PMID 26752685]; ADSS2 (IntAct) [PMID 26752685]; AGK (IntAct/BioGRID) [PMID 26752685]; AHCY (BioGRID) [PMID 35831314]; AHSA1 (IntAct) [PMID 26752685]; AIFM1 (IntAct/BioGRID) [PMID 26752685, 35831314]; AIMP2 (IntAct/BioGRID) [PMID 26752685, 35546148]; AK2 (IntAct) [PMID 26752685]; ALDOA (IntAct) [PMID 26752685]; ANP32A (IntAct) [PMID 26752685]; ANP32B (IntAct) [PMID 26752685]; ANP32E (IntAct) [PMID 26752685]; ANXA1 (IntAct/BioGRID) [PMID 21900206]; ANXA7 (IntAct/BioGRID) [PMID 21900206].
OTUB1 interacts with APEX1 (IntAct) [PMID 26752685]; API5 (IntAct) [PMID 26752685]; APP (IntAct) [PMID 32814053]; AR (BioGRID) [PMID 35785414]; ARCN1 (IntAct/BioGRID) [PMID 26752685]; ARF4 (IntAct) [PMID 26752685]; ARF5 (IntAct) [PMID 26752685]; ARHGDIA (IntAct) [PMID 26752685]; ASF1B (BioGRID) [PMID 35831314]; ASNS (IntAct/BioGRID) [PMID 26752685]; ATF1 (BioGRID) [PMID 18954305]; ATG5 (IntAct) [PMID 17353931]; ATIC (IntAct) [PMID 26752685]; ATP1A1 (IntAct/BioGRID) [PMID 26752685, 35681168]; ATP5F1A (IntAct) [PMID 26752685]; ATP5F1B (IntAct) [PMID 26752685]; ATP5F1C (IntAct/BioGRID) [PMID 26752685]; ATP5IF1 (IntAct) [PMID 26752685]; ATP5MK (IntAct/BioGRID) [PMID 26752685]; ATP5PB (IntAct) [PMID 26752685]; ATP6V1A (IntAct) [PMID 26752685]; ATXN1 (IntAct) [PMID 32814053]; AURKA (BioGRID) [PMID 26446837]; BAG2 (IntAct/BioGRID) [PMID 26752685]; BAG6 (IntAct/BioGRID) [PMID 26752685, 32814053].
OTUB1 interacts with BAP1 (BioGRID) [PMID 35446349]; BCAP31 (IntAct) [PMID 26752685]; BIRC2 (IntAct/BioGRID) [PMID 23524849]; BIRC3 (IntAct/BioGRID) [PMID 23524849, 30948266]; BMPR1A (BioGRID) [PMID 25872870]; BMPR1B (BioGRID) [PMID 25872870]; BPNT1 (IntAct) [PMID 26752685]; BRD4 (BioGRID) [PMID 32416067]; BRK1 (IntAct) [PMID 32814053]; BSG (IntAct/BioGRID) [PMID 26752685]; CACYBP (IntAct) [PMID 26752685]; CAD (IntAct/BioGRID) [PMID 26752685]; CALD1 (IntAct/BioGRID) [PMID 26752685]; CALM2 (IntAct) [PMID 26752685]; CALR (IntAct) [PMID 26752685]; CALU (IntAct) [PMID 26752685]; CAND1 (IntAct) [PMID 26752685]; CANX (IntAct) [PMID 26752685]; CAPZA1 (BioGRID) [PMID 35831314]; CAPZB (BioGRID) [PMID 35831314]; CARM1 (IntAct/BioGRID) [PMID 26752685, 35831314]; CASP14 (IntAct/BioGRID) [PMID 19615732]; CBR1 (IntAct/BioGRID) [PMID 26752685]; CBS (IntAct/BioGRID) [PMID 26752685]; CCAR2 (BioGRID) [PMID 35913115].
OTUB1 interacts with CCNB1 (IntAct/BioGRID) [PMID 26752685]; CCNE1 (BioGRID) [PMID 33537306]; CCT8 (BioGRID) [PMID 35831314]; CD274 (BioGRID) [PMID 33328570]; CD2BP2 (IntAct) [PMID 26752685]; CD44 (BioGRID) [PMID 30709928]; CDK1 (IntAct) [PMID 26752685]; CDKN1A (IntAct/BioGRID) [PMID 21900206]; CDKN2A (IntAct) [PMID 26752685]; CFTR (IntAct) [PMID 29924966, 36012204]; CHMP4C (BioGRID) [PMID 31586073]; CHORDC1 (IntAct/BioGRID) [PMID 26752685]; CKAP2 (IntAct/BioGRID) [PMID 26752685]; CKAP4 (IntAct) [PMID 26752685]; CKB (IntAct) [PMID 26752685]; CLIC1 (IntAct) [PMID 26752685]; CNN3 (IntAct) [PMID 26752685]; CNOT8 (IntAct) [PMID 17353931]; COL1A1 (IntAct/BioGRID) [PMID 26752685]; COLGALT1 (BioGRID) [PMID 35831314]; COPA (IntAct) [PMID 26752685]; COPB1 (IntAct) [PMID 26752685]; COX5A (IntAct) [PMID 26752685]; COX5B (IntAct) [PMID 26752685]; COX6C (IntAct) [PMID 26752685].
OTUB1 interacts with CPEB2 (BioGRID) [PMID 22157746]; CPNE7 (IntAct/BioGRID) [PMID 19615732]; CRKL (IntAct/BioGRID) [PMID 26752685]; CS (IntAct) [PMID 26752685]; CSDE1 (IntAct/BioGRID) [PMID 26752685, 35831314]; CSE1L (IntAct/BioGRID) [PMID 26752685]; CSNK2A1 (BioGRID) [PMID 25872870]; CSRP2 (IntAct/BioGRID) [PMID 26752685]; CST1 (BioGRID) [PMID 36369321]; CTNNB1 (BioGRID) [PMID 30323974, 35354355]; CTNND1 (IntAct/BioGRID) [PMID 26752685]; CTPS1 (IntAct/BioGRID) [PMID 26752685]; CYP1A1 (IntAct/BioGRID) [PMID 26186194, 28514442]; DCTN1 (IntAct) [PMID 32814053]; DDX23 (BioGRID) [PMID 18954305]; DDX24 (BioGRID) [PMID 18954305]; DDX5 (BioGRID) [PMID 18954305]; DDX54 (BioGRID) [PMID 18954305]; DEPTOR (BioGRID) [PMID 29382726]; DHX15 (BioGRID) [PMID 35831314]; DLD (IntAct/BioGRID) [PMID 26752685, 29128334]; DMWD (IntAct) [PMID 32814053]; DNAJA1 (IntAct/BioGRID) [PMID 26752685]; DNAJB1 (IntAct) [PMID 26752685]; DNAJB6 (IntAct) [PMID 32814053].
OTUB1 interacts with DNAJB7 (BioGRID) [PMID 33957083]; DNAJC7 (IntAct/BioGRID) [PMID 26752685]; DNAJC8 (IntAct) [PMID 26752685]; DNALI1 (IntAct) [PMID 32814053]; DNM2 (IntAct) [PMID 32814053]; DSTN (BioGRID) [PMID 22939629]; DUSP13A (BioGRID) [PMID 27432908]; DUSP13B (BioGRID) [PMID 27432908]; DUSP21 (BioGRID) [PMID 28675297]; DUSP28 (BioGRID) [PMID 28675297]; DUSP8 (BioGRID) [PMID 27432908]; DVL2 (BioGRID) [PMID 35831314]; DYNC1H1 (BioGRID) [PMID 35831314]; DYNLL1 (IntAct) [PMID 26752685]; EBNA1BP2 (BioGRID) [PMID 18954305]; ECT2 (BioGRID) [PMID 22990118]; EDF1 (IntAct) [PMID 26752685]; EEF2 (IntAct) [PMID 26752685]; EGLN3 (BioGRID) [PMID 26972000]; EIF1B (IntAct) [PMID 17353931]; EIF4A1 (IntAct) [PMID 26752685]; EIF4A3 (BioGRID) [PMID 18954305]; EIF4B (BioGRID) [PMID 35831314]; EIF4H (IntAct) [PMID 26752685]; EIF6 (IntAct) [PMID 26752685].
OTUB1 interacts with ELOB (BioGRID) [PMID 35831314]; ELOC (IntAct/BioGRID) [PMID 26752685, 35831314]; ELP1 (IntAct/BioGRID) [PMID 26752685]; ENO1 (IntAct) [PMID 26752685]; EP300 (BioGRID) [PMID 30110629, 33742100]; EPM2A (IntAct/BioGRID) [PMID 26752685]; ERN1 (BioGRID) [PMID 25225294]; ERP29 (IntAct/BioGRID) [PMID 26752685]; ERP44 (IntAct) [PMID 26752685]; ESD (IntAct) [PMID 26752685]; ESR1 (BioGRID) [PMID 19383985]; EWSR1 (BioGRID) [PMID 24999758]; EYA1 (BioGRID) [PMID 34773364]; EZR (IntAct) [PMID 26752685]; FAM136A (IntAct/BioGRID) [PMID 26752685]; FAM174A (BioGRID) [PMID 33961781]; FARSA (IntAct) [PMID 26752685]; FARSB (IntAct/BioGRID) [PMID 26752685]; FAS (BioGRID) [PMID 34917906]; FASN (IntAct) [PMID 26752685]; FBXW7 (BioGRID) [PMID 33658012]; FDPS (IntAct) [PMID 26752685]; FEN1 (IntAct) [PMID 26752685]; FGB (IntAct/BioGRID) [PMID 28514442, 33961781]; FKBP3 (IntAct) [PMID 26752685].
OTUB1 interacts with FKBP4 (IntAct) [PMID 26752685]; FLYWCH2 (IntAct/BioGRID) [PMID 26752685]; FOXK1 (BioGRID) [PMID 35831314]; FOXM1 (BioGRID) [PMID 26148240, 27167337, 31879190, 36272615]; FUBP1 (IntAct) [PMID 26752685]; FUBP3 (IntAct) [PMID 26752685]; FUS (IntAct/BioGRID) [PMID 18954305, 32814053]; GAPDH (IntAct) [PMID 26752685]; GARS1 (IntAct) [PMID 26752685]; GART (IntAct) [PMID 26752685]; GATAD1 (BioGRID) [PMID 33961781]; GCLM (IntAct/BioGRID) [PMID 26752685]; GEMIN5 (BioGRID) [PMID 35831314]; GET3 (IntAct/BioGRID) [PMID 26752685]; GFAP (IntAct) [PMID 32814053]; GH1 (IntAct) [PMID 17353931]; GIGYF2 (IntAct) [PMID 26752685]; GLE1 (IntAct) [PMID 32814053]; GMPS (IntAct) [PMID 26752685]; GPX4 (IntAct/BioGRID) [PMID 26752685, 36369321]; GRN (IntAct) [PMID 32814053]; GSK3B (BioGRID) [PMID 30711629]; GSTP1 (IntAct) [PMID 26752685]; H2AX (IntAct/BioGRID) [PMID 21900206]; HDGF (IntAct) [PMID 26752685].
OTUB1 interacts with HEXB (IntAct) [PMID 32814053]; HIF1A (BioGRID) [PMID 35732631]; HIF1AN (IntAct/BioGRID) [PMID 26752685, 26972000, 28514442, 31299612, 33961781]; HMGB2 (IntAct) [PMID 26752685]; HNRNPF (BioGRID) [PMID 35831314]; HNRNPK (BioGRID) [PMID 35831314]; HNRNPM (BioGRID) [PMID 35831314]; HPRT1 (IntAct) [PMID 26752685]; HSD17B10 (IntAct/BioGRID) [PMID 26752685, 29128334]; HSD17B12 (IntAct/BioGRID) [PMID 26752685]; HSF1 (BioGRID) [PMID 36339263]; HSP90AA1 (IntAct) [PMID 26752685]; HSP90AB2P (IntAct) [PMID 26752685]; HSP90B1 (IntAct) [PMID 26752685]; HSPA1A (IntAct/BioGRID) [PMID 26752685]; HSPA1B (IntAct/BioGRID) [PMID 26752685]; HSPA4 (IntAct/BioGRID) [PMID 26752685]; HSPA4L (IntAct) [PMID 26752685]; HSPA5 (IntAct/BioGRID) [PMID 26752685]; HSPA6 (IntAct/BioGRID) [PMID 26752685]; HSPA7 (BioGRID) [PMID 26752685]; HSPA8 (IntAct/BioGRID) [PMID 26752685, 32687490]; HSPA9 (IntAct/BioGRID) [PMID 26752685]; HSPB1 (IntAct) [PMID 32814053]; HSPD1 (IntAct) [PMID 26752685].
OTUB1 interacts with HSPE1 (IntAct) [PMID 26752685]; HSPH1 (IntAct) [PMID 26752685]; HTRA2 (IntAct) [PMID 32814053]; ICAM5 (IntAct) [PMID 32814053]; IDH3B (IntAct/BioGRID) [PMID 26752685]; IKBKE (IntAct) [PMID 17353931]; IL1RL2 (BioGRID) [PMID 29176319]; ILKAP (IntAct/BioGRID) [PMID 26752685]; IMMT (IntAct/BioGRID) [PMID 26752685]; IMPDH2 (BioGRID) [PMID 35831314]; IPO5 (IntAct/BioGRID) [PMID 26752685, 35831314]; IREB2 (BioGRID) [PMID 33393230]; IRF7 (BioGRID) [PMID 36332656]; IRS4 (IntAct/BioGRID) [PMID 26752685]; JPH3 (IntAct) [PMID 32814053]; JPT2 (IntAct) [PMID 26752685]; KARS1 (IntAct/BioGRID) [PMID 26752685]; KCTD12 (IntAct/BioGRID) [PMID 26752685]; KDM1A (IntAct/BioGRID) [PMID 23455924]; KHSRP (IntAct) [PMID 26752685]; KIF1B (IntAct) [PMID 32814053]; KIF5B (BioGRID) [PMID 35831314]; KLC1 (BioGRID) [PMID 35831314]; KLF11 (IntAct) [PMID 32814053]; KPNB1 (IntAct) [PMID 26752685].
OTUB1 interacts with LAGE3 (IntAct/BioGRID) [PMID 26752685]; LBR (IntAct) [PMID 26752685]; LDHA (IntAct) [PMID 26752685]; LDHB (IntAct) [PMID 26752685]; LETM1 (IntAct) [PMID 26752685]; LGALS9 (BioGRID) [PMID 31995728]; LHPP (BioGRID) [PMID 33961781]; LIMCH1 (BioGRID) [PMID 35831314]; LINC00857 (BioGRID) [PMID 36272615]; LRRC59 (IntAct) [PMID 26752685]; LSM3 (IntAct) [PMID 26752685]; LUC7L2 (IntAct/BioGRID) [PMID 26752685]; MAF (BioGRID) [PMID 32842143, 33627137]; MAGED2 (IntAct/BioGRID) [PMID 26752685]; MAIP1 (IntAct/BioGRID) [PMID 26752685]; MAP1LC3B (BioGRID) [PMID 33545068]; MAP3K5 (BioGRID) [PMID 34591986]; MAP4 (IntAct/BioGRID) [PMID 26752685]; MAPK1 (IntAct/BioGRID) [PMID 26752685]; MAPT (IntAct/BioGRID) [PMID 28083634, 35063084]; MARCKSL1 (IntAct) [PMID 26752685]; MAVS (BioGRID) [PMID 19996094]; MAZ (IntAct/BioGRID) [PMID 26752685]; MCC (IntAct) [PMID 17353931]; MCCC2 (IntAct/BioGRID) [PMID 26752685].
OTUB1 interacts with MCM6 (IntAct) [PMID 26752685]; MCMBP (BioGRID) [PMID 35831314]; MDM2 (IntAct) [PMID 22124327]; MECP2 (IntAct) [PMID 32814053]; MPG (IntAct/BioGRID) [PMID 26752685]; MRFAP1 (BioGRID) [PMID 22038470]; MRPS7 (IntAct) [PMID 26752685]; MSH2 (IntAct/BioGRID) [PMID 19615732, 26752685, 33640455]; MSN (BioGRID) [PMID 35831314]; MSR1 (BioGRID) [PMID 31386800]; MTHFD1 (IntAct) [PMID 26752685]; MTPN (IntAct/BioGRID) [PMID 26752685]; MYC (BioGRID) [PMID 35296795, 36424410]; NAA10 (BioGRID) [PMID 35831314]; NAP1L4 (IntAct) [PMID 26752685]; NAPA (BioGRID) [PMID 35831314]; NASP (IntAct) [PMID 26752685]; NAT10 (BioGRID) [PMID 18954305]; NBR1 (BioGRID) [PMID 33545068]; NDUFA4 (IntAct/BioGRID) [PMID 26752685]; NDUFV2 (IntAct) [PMID 32814053]; NEDD8 (BioGRID) [PMID 18954305, 33665565]; NF2 (IntAct) [PMID 32814053]; NFKBIA (BioGRID) [PMID 26186194]; NHLRC2 (BioGRID) [PMID 30397336].
OTUB1 interacts with NME2 (IntAct) [PMID 26752685]; NMRAL1 (BioGRID) [PMID 24763515]; NOLC1 (IntAct/BioGRID) [PMID 26752685]; NOSIP (IntAct/BioGRID) [PMID 26752685]; NPM1 (BioGRID) [PMID 18954305]; NR4A1 (BioGRID) [PMID 30905540]; NSUN2 (IntAct) [PMID 26752685]; NTPCR (IntAct) [PMID 26752685]; NTRK1 (BioGRID) [PMID 25921289]; NUDC (IntAct/BioGRID) [PMID 26752685]; NUMA1 (BioGRID) [PMID 35831314]; NUP93 (IntAct/BioGRID) [PMID 26752685]; OAT (IntAct) [PMID 26752685]; OGA (BioGRID) [PMID 35831314]; OSGEP (IntAct/BioGRID) [PMID 26752685]; OTUD6B (IntAct/BioGRID) [PMID 19615732, 22939629, 26344197, 33421002]; P2RY6 (IntAct/BioGRID) [PMID 30833792]; P4HB (IntAct) [PMID 26752685]; PAICS (IntAct) [PMID 26752685]; PARD6B (BioGRID) [PMID 35831314]; PARK7 (IntAct) [PMID 26752685, 32814053]; PCBP1 (IntAct/BioGRID) [PMID 26752685]; PCNA (IntAct/BioGRID) [PMID 18954305, 26752685]; PDCD5 (IntAct) [PMID 26752685]; PDIA3 (IntAct) [PMID 26752685].
OTUB1 interacts with PDIA6 (IntAct) [PMID 26752685]; PFAS (IntAct/BioGRID) [PMID 26752685]; PFN1 (IntAct) [PMID 26752685]; PFN2 (IntAct/BioGRID) [PMID 26752685, 35831314]; PGK1 (IntAct) [PMID 26752685]; PGRMC1 (IntAct/BioGRID) [PMID 26752685]; PHB1 (IntAct) [PMID 26752685]; PHB2 (IntAct) [PMID 26752685]; PHGDH (IntAct/BioGRID) [PMID 26752685]; PIN1 (IntAct/BioGRID) [PMID 26752685]; PIN4 (IntAct) [PMID 26752685]; PJA1 (BioGRID) [PMID 22626734]; PKM (IntAct) [PMID 26752685]; PLS3 (IntAct) [PMID 26752685]; PNKD (IntAct/BioGRID) [PMID 26752685]; PPA1 (IntAct/BioGRID) [PMID 26752685]; PPAT (IntAct) [PMID 26752685]; PPM1G (IntAct) [PMID 26752685]; PPP1CB (BioGRID) [PMID 35831314]; PPP1R14B (BioGRID) [PMID 36484700]; PRDX1 (IntAct/BioGRID) [PMID 26752685]; PRDX2 (IntAct/BioGRID) [PMID 26752685]; PRDX5 (IntAct/BioGRID) [PMID 26752685]; PRDX6 (IntAct) [PMID 26752685]; PRKAB1 (IntAct) [PMID 17353931].
OTUB1 interacts with PRKAR1A (BioGRID) [PMID 35831314]; PRKCSH (IntAct) [PMID 26752685]; PRKN (IntAct/BioGRID) [PMID 32814053, 35256949]; PRMT3 (BioGRID) [PMID 35831314]; PRPS1 (IntAct) [PMID 32814053]; PRSS38 (IntAct/BioGRID) [PMID 26752685]; PSEN1 (IntAct) [PMID 32814053]; PSIP1 (BioGRID) [PMID 35831314]; PSMA1 (IntAct/BioGRID) [PMID 29568061]; PSMA4 (BioGRID) [PMID 35831314]; PSMD11 (BioGRID) [PMID 35831314]; PSMD12 (BioGRID) [PMID 35831314]; PSMD13 (BioGRID) [PMID 35831314]; PSMD6 (BioGRID) [PMID 35831314]; PSMD7 (BioGRID) [PMID 35831314]; PSME1 (BioGRID) [PMID 35831314]; PSME3 (IntAct) [PMID 26752685]; PSMF1 (IntAct) [PMID 26752685]; PTGES3 (IntAct) [PMID 26752685]; PTMA (IntAct) [PMID 26752685]; PTPN1 (BioGRID) [PMID 35831314]; QARS1 (IntAct) [PMID 26752685]; QPCTL (IntAct/BioGRID) [PMID 26752685]; RAC1 (IntAct) [PMID 20553488]; RACK1 (BioGRID) [PMID 18954305].
OTUB1 interacts with RAD50 (BioGRID) [PMID 35831314]; RAN (IntAct) [PMID 26752685]; RANBP1 (IntAct/BioGRID) [PMID 26752685]; RANGAP1 (IntAct) [PMID 26752685]; RARA (BioGRID) [PMID 18954305]; RCC1 (IntAct/BioGRID) [PMID 26752685]; RCC2 (IntAct/BioGRID) [PMID 26752685]; RFFL (BioGRID) [PMID 22626734]; RFX7 (IntAct/BioGRID) [PMID 26752685]; RHOA (IntAct/BioGRID) [PMID 20553488]; RIGI (BioGRID) [PMID 32513696]; RNF11 (IntAct) [PMID 32814053]; RNF126 (BioGRID) [PMID 23105109, 34643674]; RNF128 (BioGRID/HPRD) [PMID 14661020]; RNF2 (BioGRID) [PMID 24457600]; RNF20 (BioGRID) [PMID 35831314]; RNF40 (BioGRID) [PMID 35831314]; RP9 (IntAct/BioGRID) [PMID 26752685]; RPA1 (IntAct) [PMID 26752685]; RPL26L1 (IntAct/BioGRID) [PMID 26752685]; RPN1 (IntAct) [PMID 26752685]; RPN2 (IntAct) [PMID 26752685]; RPS20 (BioGRID) [PMID 35831314]; RPS27A (DIP) [PMID 22367539, 23201676, 23955022]; RRM1 (IntAct/BioGRID) [PMID 26752685].
OTUB1 interacts with RUFY1 (BioGRID) [PMID 35831314]; SDHA (IntAct/BioGRID) [PMID 26752685]; SDHB (IntAct/BioGRID) [PMID 26752685]; SEC61B (IntAct/BioGRID) [PMID 26752685]; SELENOK (IntAct) [PMID 26752685]; SEPTIN2 (IntAct) [PMID 26752685]; SEPTIN7 (IntAct) [PMID 26752685]; SERBP1 (BioGRID) [PMID 26344197]; SET (IntAct) [PMID 26752685]; SF1 (IntAct) [PMID 26752685]; SFN (IntAct) [PMID 26752685]; SFXN1 (IntAct) [PMID 26752685]; SGTA (IntAct) [PMID 26752685]; SH2D3C (IntAct/BioGRID) [PMID 31980649]; SH3GL1 (IntAct) [PMID 26752685]; SHARPIN (BioGRID) [PMID 28775156]; SHMT2 (IntAct) [PMID 26752685]; SHTN1 (BioGRID) [PMID 35831314]; SLBP (BioGRID) [PMID 33961781]; SLC16A1 (IntAct/BioGRID) [PMID 26752685]; SLC25A1 (IntAct/BioGRID) [PMID 26752685]; SLC25A11 (IntAct/BioGRID) [PMID 26752685]; SLC25A13 (IntAct/BioGRID) [PMID 26752685]; SLC25A3 (IntAct/BioGRID) [PMID 26752685]; SLC25A5 (IntAct/BioGRID) [PMID 26752685].
OTUB1 interacts with SLC27A4 (IntAct/BioGRID) [PMID 26752685]; SLC3A2 (IntAct/BioGRID) [PMID 26752685]; SLC7A11 (BioGRID) [PMID 30709928, 33878705, 35234341, 35494004, 35700835]; SLIT3 (IntAct/BioGRID) [PMID 26752685]; SMAD2 (BioGRID) [PMID 24071738]; SMAD3 (BioGRID) [PMID 24071738]; SMAD4 (BioGRID) [PMID 24071738]; SMAD9 (BIND/IntAct/BioGRID/HPRD) [PMID 15231748]; SNAI1 (BioGRID) [PMID 29559747, 31911859]; SNCA (IntAct) [PMID 32814053]; SNRNP27 (IntAct/BioGRID) [PMID 26752685, 28514442]; SNX2 (IntAct) [PMID 26752685]; SNX6 (BioGRID) [PMID 35831314]; SOD1 (IntAct) [PMID 32814053]; SPDL1 (BioGRID) [PMID 30258100]; SPRED1 (IntAct) [PMID 32814053]; SRM (IntAct) [PMID 26752685]; SRP54 (IntAct) [PMID 26752685]; SRP9 (IntAct/BioGRID) [PMID 26752685]; SRPRB (IntAct/BioGRID) [PMID 26752685]; SRSF3 (BioGRID) [PMID 35831314]; SSB (BioGRID) [PMID 35831314]; SSH3 (IntAct/BioGRID) [PMID 26752685]; SSR4 (IntAct/BioGRID) [PMID 26752685]; STAMBP (IntAct/BioGRID) [PMID 19615732].
OTUB1 interacts with STAMBPL1 (BioGRID) [PMID 19615732]; STEEP1 (IntAct/BioGRID) [PMID 26752685]; STIP1 (IntAct) [PMID 26752685]; STMN1 (IntAct) [PMID 26752685]; STMN2 (IntAct) [PMID 26752685]; STRAP (BioGRID) [PMID 35831314]; STUB1 (IntAct/BioGRID) [PMID 26752685]; SYAP1 (IntAct) [PMID 26752685]; TARDBP (IntAct/BioGRID) [PMID 26752685, 32814053]; TARS1 (IntAct) [PMID 26752685]; TBCA (IntAct) [PMID 26752685]; TBCB (IntAct) [PMID 26752685]; TCEA1 (IntAct/BioGRID) [PMID 26752685]; TDP2 (IntAct/BioGRID) [PMID 26752685]; TGFBR1 (BioGRID) [PMID 25872870]; TIPARP (BioGRID) [PMID 35439318]; TLN1 (IntAct) [PMID 26752685]; TMED10 (IntAct) [PMID 26752685]; TMSB10 (IntAct) [PMID 26752685]; TNFSF12 (IntAct/BioGRID) [PMID 23524849]; TNIK (IntAct) [PMID 17353931]; TOMM22 (IntAct/BioGRID) [PMID 26752685]; TP53 (IntAct/BioGRID) [PMID 22124327, 24403071, 27561390]; TPP1 (IntAct) [PMID 32814053]; TPR (BioGRID) [PMID 35831314].
OTUB1 interacts with TPT1 (IntAct/BioGRID) [PMID 26752685, 28846114]; TRAF3 (BioGRID) [PMID 19996094, 24763515, 31386800]; TRAF6 (BioGRID) [PMID 19996094, 20622874, 34591986]; TRAFD1 (IntAct) [PMID 26752685]; TRAP1 (IntAct) [PMID 26752685]; TRIM28 (BioGRID) [PMID 35831314]; TRIM54 (BioGRID) [PMID 22626734]; TRIM55 (BioGRID) [PMID 22626734]; TRIM63 (BioGRID) [PMID 22626734]; TRIM67 (BioGRID) [PMID 36215168]; TRIR (IntAct/BioGRID) [PMID 26752685]; TSC1 (IntAct) [PMID 32814053]; TSC22D1 (IntAct/BioGRID) [PMID 21900206]; TSN (BioGRID) [PMID 35831314]; TSNAX (BioGRID) [PMID 35831314]; TTLL12 (IntAct) [PMID 26752685]; TTR (IntAct/BioGRID) [PMID 21900206, 32814053]; TUBB4A (IntAct) [PMID 26752685]; TUBB4B (IntAct) [PMID 26752685]; TUFM (IntAct) [PMID 26752685]; TXLNA (IntAct/BioGRID) [PMID 26752685]; TXN (IntAct/BioGRID) [PMID 26752685]; UBA1 (IntAct) [PMID 26752685, 32814053]; UBA52 (DIP) [PMID 22367539, 23201676, 23955022]; UBA6 (BioGRID) [PMID 30718280].
OTUB1 interacts with UBB (IntAct/DIP) [PMID 22367539, 23201676, 23955022, 32814053]; UBC (IntAct/DIP/BioGRID) [PMID 11689694, 17550899, 18954305, 19211026, 20622874, 22325355 and 26 more]; UBD (BioGRID) [PMID 30718280]; UBE2D1 (IntAct/BioGRID) [PMID 19549727, 22124327, 24071738, 24403071, 26752685, 32049508 and 2 more]; UBE2D2 (IntAct/BioGRID) [PMID 19549727, 19615732, 20725033, 22124327, 22325355, 23287719 and 7 more]; UBE2D3 (IntAct/BioGRID) [PMID 19549727, 22124327, 24403071, 25416956, 26752685, 32049508 and 2 more]; UBE2D4 (IntAct/BioGRID) [PMID 25416956, 31515488, 32296183, 33961781]; UBE2E1 (IntAct/BioGRID) [PMID 19549727, 26752685, 28073915, 32049508, 33961781]; UBE2E2 (IntAct/BioGRID) [PMID 26752685, 28514442, 32296183, 33961781]; UBE2E3 (IntAct/BioGRID) [PMID 26752685, 28514442, 32296183, 33961781]; UBE2G2 (IntAct/BioGRID) [PMID 26752685]; UBE2L3 (IntAct/BioGRID) [PMID 23563141, 26752685]; UBE2N (IntAct/DIP/BioGRID) [PMID 19615732, 20725033, 22367539, 22679021, 24071738, 25872870 and 6 more]; UBE2S (BioGRID) [PMID 20622874]; UBE2V1 (IntAct/DIP) [PMID 22367539]; UBE2V2 (BioGRID) [PMID 22679021]; UBE2W (IntAct/BioGRID) [PMID 26752685]; UBE2Z (BioGRID) [PMID 30718280]; UBE4B (BioGRID) [PMID 29326975]; UBL4A (IntAct/BioGRID) [PMID 26752685]; UBTD1 (IntAct/BioGRID) [PMID 26752685]; UCHL1 (IntAct) [PMID 26752685]; UCHL3 (IntAct) [PMID 26752685]; UQCRC1 (IntAct) [PMID 26752685]; UQCRC2 (IntAct) [PMID 26752685].
OTUB1 interacts with UQCRH (IntAct/BioGRID) [PMID 26752685]; USP15 (BioGRID) [PMID 22626734]; USP21 (BioGRID) [PMID 22626734]; USP28 (BioGRID) [PMID 22626734]; USP47 (IntAct/BioGRID) [PMID 28514442, 33961781]; USP8 (BioGRID/HPRD) [PMID 14661020]; UTS2 (IntAct/BioGRID) [PMID 26752685]; VDAC2 (IntAct) [PMID 26752685]; VDAC3 (IntAct/BioGRID) [PMID 26752685]; VHL (IntAct) [PMID 17353931, 32814053]; VPS29 (BioGRID) [PMID 26344197]; WFS1 (IntAct) [PMID 32814053]; XRCC5 (IntAct) [PMID 26752685]; YAP1 (BioGRID) [PMID 36271031]; YTHDF2 (IntAct/BioGRID) [PMID 26752685]; YWHAB (IntAct) [PMID 26752685]; YWHAQ (IntAct) [PMID 26752685]; YWHAZ (IntAct) [PMID 26752685]; ZBTB21 (IntAct/BioGRID) [PMID 26752685]; ZC3H15 (IntAct) [PMID 26752685]; ZC3HAV1L (IntAct/BioGRID) [PMID 26752685]; ZNF746 (BioGRID) [PMID 25315684]; ZRANB1 (BioGRID) [PMID 35944360].
OTUB1 is in a complex with UBE2N (CORUM) [PMID 22679021]; UBE2V2 (CORUM) [PMID 22679021].